Organism: Homo sapiens
Source: Probes & Drugs

Targets (4):
- CYP1A1 (cytochrome P450 family 1 subfamily A member 1): biochemical pActivity 4.72
- CYP1A2 (cytochrome P450 family 1 subfamily A member 2): biochemical pActivity 4.42
- FTL (ferritin light chain): biochemical pActivity 4.75
- CYP1B1 (cytochrome P450 family 1 subfamily B member 1): biochemical pActivity 6.62

Compound: HOMOERIODICTYOL
